Organism: Homo sapiens
Source: DSigDB
Evidence: text mining of abstracts

Genes named with it (1):
- TCOF1 (treacle ribosome biogenesis factor 1): PMID 21288186, 20232321, 20180048, 20837664, 22841437, 22841437

Compound: ozagrel
